Transcription factor: CDK7 (cyclin dependent kinase 7) (part 4 of 4)
Species: Homo sapiens
Database: TFLink, small- and large-scale evidence

Targets, continued:
RAB35, FAM76B, RHEX, RIOX2, NDUFC2-KCTD14, ERLIN1, ZNF468, TFRC, ECHDC1, SLC25A14, MAP4, MDP1, TRBV6-5, CCDC186, ZNF74, THOC5, PPIA, ZNF485, SPTAN1, KHDRBS1, ERRFI1, DCPH1, AMPD2, RGCC, FANCC,
ZNF598, GTF3C2, GFPT2, ME2, PRICKLE2, AFG1L, SGCZ, FKBPL, TMCC2, GPSM3, CAPN5, USB1, TPP2, VPS16, GBP1, LRWD1, MYBL1, FYTTD1, PRICKLE3, UBE2K, CTCF, PTK2B, RASGRP3, PRR15, TGIF1,
PTGER4, KIAA0319L, DNTTIP1, RETREG1, CEP78, WRAP53, EFNB2, DDX5, MAPKAPK2, TWF1, GALNT10, PDK1, HMGN4, METTL6, UQCC6, STRN4, CDHR2, NSMAF, MAPRE2, ENTPD1, CSAD, TXNL4B, ATF2, NRDE2, DEPDC4,
ALKBH6, THOP1, LRRC75A, YARS2, SKP2, CHKB, THRAP3, EZH1, SIAH1, HSH2D, OTUD6B, TMEM65, TYK2, PPP4R3B, TRIO, CUL5, GNA12, ZNF37A, CCDC15, POLR2J3, STAT5A, DRC2, DYNC2H1, CCP110, PRR4,
NT5DC1, ZFP69B, KIF26B, PNPLA6, NBEAL2, SMS, SYPL1, KCNAB2, TMEM231, ARHGEF7, ARID1A, CEP135, HIGD1A, TNFRSF8, EMG1, ATF4, MAU2, INAFM1, CARMIL2, ZNF225, TMPO, PER3, TALDO1, UBAC2, SLC25A30,
SAMD4A, ITPR3, ZNF438, ILKAP, SPESP1, SFXN1, ARL5B, GMEB1, MEGF10, AGK, PCDH1, SIGMAR1, CFAP206, MRPS27, RPL17-C18orf32, UTRN, FBXO43, MAML1, GPC2, KIF26A, GIMAP2, CCNA2, ZYX, HSF2, CEBPG,
FSTL3, ACTR3, GPR137C, CENPQ, DHCR7, CDC20, PTGR2, JKAMP, CSNK1E, MINDY2, SH3YL1, AP2M1, OSBPL2, GZMA, NAT9, AIP, CCDC159, SNIP1, PRPF19, IL5, RPS19BP1, CHD1L, FA2H, DPH1, HSPG2,
IL20RB, USP38, KCNA3, ZNF580, GAS7, BTG2, C4orf33, PKD2L2, GEMIN5, DARS2, AKR1A1, KCNA6, GPN1, SLC25A23, PITRM1, SDHAF1, PPARGC1A, PITPNM2, CACNB1, PPP1R21, SPICE1, DET1, SUCLG1, PRDM15, NADK,
ARPC3, LCORL, NOA1, ZNF622, NAPG, PLXDC1, CCDC125, NAP1L4, WTAP, PINK1, KEAP1, HOOK2, GPX8, RBM10, TMEM52, TMEM44, EZR, NPM3, SEPTIN6, CIMIP5, NR3C1, SCO2, GPS1, ABL1, ATP11B,
SLC25A37, SMC5, GSTM1, TM4SF1, ACKR2, VPS13A, P2RY10, SACK1H, ADARB1, PLAAT5, RMI2, RUFY2, RTN3, NGFR, SIX6, ZC3H4, WDR74, SF3A1, CDKN3, TATDN3, PEX12, POLI, MFF, CDHR3, MMP15,
NUMBL, PLPPR2, IRF2BPL, PHKG2, SRRM2, KMO, GPR160, EIF2D, WDTC1, TNFRSF12A, CDCA7, RAB18, SHFL, PAFAH1B3, PNPLA8, SKA2, DERL2, TMEM11, ST20, BCKDHB, ANKMY2, LYSMD2, GNAT2, RANBP2, SNRNP200,
CES2, ADPRHL1, KDM7A, INPP5A, RAI1, ZNF441, HNRNPUL1, ZNF19, GPR153, ZNF106, ZNF521, ATP5PB, DEPTOR, SNTB2, FAM161B, RUVBL2, MLPH, C18orf32, POLE2, PIGF, CHMP4A, LIN37, PCDHGA6, TSPAN4, CFAP298-TCP10L,
CREG1, BDP1, WDR46, RBM26, PM20D2, ATXN7L2, CCDC34, NCAPH, PRPF18, GALT, MANEA, B4GALT3, ZNF76, ZMYM4, TNIP1, ZER1, ALG2, KCNG3, TLE4, SH3GLB1, TNRC6B, TRNP1, LCK, ALG8, MALT1,
FMO4, AHCY, GALK2, NDUFA10, EPB41L2, ZFYVE19, CES3, PLK3, FOXO4, ELP2, IDUA, DCPS, RABGAP1, TET2, ELP4, SPAG16, AFTPH, PRPF4, ZFAND2A, BMP2K, EIF3L, FYB2, NFKBID, EIF5A2, ZC4H2,
OTOA, ARF5, ATAD1, SPDL1, RANBP1, ITPKB, KPNA2, TM6SF1, ACBD5, CLTC, LARP1, ZMIZ1, UGDH, PSMB2, DRC10, MTA1, CCDC136, HECTD3, SON, BBS5, H2AZ2, ZNF775, IFT43, TMBIM4, SLC50A1,
BRAF, ZNF75A, FYRD1, ZFP41, WDR54, SETDB2, NME9, STPG1, RAD51, ATL2, PSMB8, COPB1, TYRP1, PPEF1, CFAP54, SLC16A5, GEMIN8, SETDB1, MTHFSD, TSPAN5, NKG7, KANSL3, PTEN, LARGE1, MYPOP,
AP1M1, ZNF829, GDI1, IGLV3-25, RIDA, ACP6, ATRNL1, GIMAP8, NPC1, NUTF2, SETX, AGBL2, TMED2, POU3F2, RANGAP1, CD84, KCNIP2, COG2, DNAAF4, LIPC, FZD1, RCOR2, ORMDL3, ACY1, SMIM19,
SSBP2, SF1, SMDT1, UTP4, TEAD3, CPSF2, ETHE1, LRP1, UBE2D2, SRA1, CCSER2, PDZD8, MAD2L2, UNK, PLBD2, SLC25A39, CLPP, AOC2, PSMD7, H2BC21, THOC7, THAP11, PSAT1, ERV3-1, RPS27A,
TAF1C, BCL2L12, PCDHB2, SEC24C, WDR4, RPL35A, PREP, HSDL2, FRMD4A, TRAPPC2B, ZBTB41, BCL2, H3-3A, ZNF761, INTS12, OPN5, GOLGA7B, NDUFA3, FAM169A, OLFML3, POLR2E, POM121, BCL9, CDNF, ZNF518A,
EEF1E1, COX15, SEPTIN11, CYLD, RFX3, CCDC137, TAS1R1, MEIOSIN, NIPBL, GRK5, LGALS3BP, LRIG3, TIGD2, DYRK2, EEPD1, SLC35E3, CAPRIN2, CEP192, FARP2, RPL18A, IGF2BP1, CARHSP1, MMADHC, MAN1C1, GPX4,
CXXC5, USP2, TANGO2, MMP11, PLGRKT, PNKD, HEMK2, TMEM126A, RPL10A, RIMKLA, LDLRAP1, PTAR1, ZNF8, ENC1, CYB5D2, KIAA0586, ZNF611, ZNF264, FOXO1, SP5, GAS2L1, SLC25A46, EGR1, RPF2, USP7,
ADSS1, SMIM15, SPC24, RBBP9, PEDS1-UBE2V1, PRXL2C, CINP, NDUFS4, CCNG1, GATD1, MAN1A1, RASA2, MRM1, RAB5C, ELP5, ZFP1, PHYH, TAF1B, FBXL16, RSPH14, HOXA7, MCTS1, PABIR3, AUTS2, LRRD1,
SYNCRIP, REN, PRICKLE4, STON2, ZNF212, SH3GLB2, COX6B1, RCOR3, SPOCK3, GAPDH, BIRC2, GIN1, MTERF1, CD99L2, PALLD, JAG1, MFAP4, H1-5, RAB14, ZSCAN20, ZNF551, SLC39A11, H2AC21, CLEC16A, VARS1,
PLEKHA3, P4HB, ZAP70, DAND5, ARID4A, CENPX, TSPOAP1, STX2, FUBP1, CYP2E1, POLH, MPP7, CDC42SE1, MAP9, DUSP10, LAMP2, UBP1, DCUN1D2, OST4, YEATS4, SLC35C1, TADA3, ODR4, RGS4, ACVR1,
PDCL3, RNF11, TMEM272, RGS16, BTBD8, FAM174A, ZNF736, ACSL3, PQBP1, FAM47E, MRFAP1L1, TOM1L1, TNNI3K, ZNF684, ZNF724, C12orf42, GJB2, ERBIN, ZNF292, UBE2L3, NADK2, CHMP4B, KCTD21, CYB561A3, MRPS31,
SHARPIN, MAD1L1, EIF3E, TMEM121, IER5L, PEF1, TNR, MRPL21, YTHDF2, TMEM168, C3orf86P, FBXO16, CYFIP1, CLPX, PPP1R3B, PPP1R7, DPM3, LUC7L3, SART3, CAPN1, KRIT1, KRT10-AS1, SGTA, PRAG1, RTL10,
POLR3C, CRLS1, GAR1, UBE2F, GRAMD2B, FAM53C, NCOA1, FDX1, ATAT1, TP53I13, ARPC4, CEBPB, GALNT7, SNN, SMIM14, ACAD11, SLC25A20, SULF2, SMG9, ARL11, GRK6, REL, IGF1, LNPK, NAP1L1,
CFDP1, MRPL48, USP9X, KHSRP, MAGEF1, SCRIB, LY9, GPLD1, DOCK5, CAMK2G, SLC24A5, CELF3, CGB7, PRKAA1, RTN4R, DNM1, PTPRK, PHF5A, DTX1, PMPCA, TNIK, ABHD6, SLX9, GPC1, TOMM6,
NISCH, SAT1, TBC1D31, RPLP2, GUCY1A1, TRAPPC11, PYM1, PCYOX1L, SH2D3C, YRDC, ZNF670-ZNF695, ZNF627, STK35, LZTS3, BCDIN3D, COPS4, HOXB5, ZNF664, ABHD15, RSL1D1, OCIAD1, CEP164, ZNF641, TUBB2A, ERP44,
SNX5, FBXL20, LCLAT1, ZC3HC1, MPPED2, TSNAXIP1, CD37, STMN3, ZDHHC12, SLC7A6, CHRNA3, CLN8, EME1, PIEZO1, AP2A2, CGN, TRMT10B, NXPE3, PDP1, LRP12, ABRACL, TAF11, CTTNBP2NL, SLC25A10, IFT52,
CHPF, CTTN, AUH, DNA2, ST6GALNAC4, MFAP3, THG1L, MBTPS1, DAZAP1, YIPF3, CAMK2D, HEXD, DGKD, HEBP2, SATB2, TLR5, HASPIN, IGLV3-27, TADA2B, HSD17B4, ZSWIM4, NHLRC2, BSX, GPI, SCP2,
PLSCR3, NHLRC4, STIMATE-MUSTN1, HERPUD1, RNF130, NSUN5, DOCK11, BLOC1S1, HAS3, STMP1, RPA2, KLHL23, CYTH3, BARD1, SLC2A6, VANGL2, JPT1, STX11, NSD1, PIN4, H2BC26, CTDSPL, TOLLIP, RPL37A, LSR,
ARPC1B, CDCA3, CAP1, UMPS, ITFG2, RTTN, SRSF7, MAX, MED29, SARS2, ZBTB48, TRAV13-2, CADM2, ABRAXAS1, MED12L, TMEM167A, GTF3C3, HSPA1B, SPG21, FCSK, RSRC1, PRIMPOL, ZNF484, QKI, PPP1R1C,
LHFPL1, DUSP23, NDUFS3, GTF2A2, YIPF1, PLCB2, NOAZFP, ATP5F1B, SUPT3H, PITX1, AGA, PELI1, ZNF726, PI16, WDR13, BTBD7, ACHE, GPR162, FAM117B, CKLF, XRRA1, UBXN6, DIPK1A, EDEM3, IGLV6-57,
KIZ, BIRC3, LMNB1, KIF21A, NEDD8, FGFR4, CREB1, LRRC8C, CCHCR1, ST3GAL5, IFT38, MEGF8, HINT3, KRI1, SLC39A10, HOMER3, CD2AP, NCOA2, KNSTRN, EIF5A, NDUFA9, CHEK1, AKNA, ZNF429, ULK1,
FAM171A2, ZNF431, CARMIL3, C4orf36, ZFP37, MICOS13, ANTXR1, DGKA, ANKHD1, CNBP, TMEM258, ARAF, CDC7, ATP1A1, PPP1R15A, CEMIP2, SLC6A15, NR3C2, ICA1, RORB, TYMS, SAMD15, METTL9, RSBN1, WASF2,
AIMP1, ZNF384, TXLNG, PLXND1, GCAT, AEN, FRAT1, DMAP1, DISP3, FBXL9P, EXOC6, PLCG1, CAPZA2, TSFM, DHFR2, MFN1, ALPK1, DPH5, HJURP, STX3, DNAJC28, AP3S1, RAD54B, SPINT2, GALNT12,
NDUFA2, ZNF185, PIP4P1, CRYGA, S100Z, PHIP, PTPDC1, KIAA1143, VSIG10L, BTBD9, SIT1, FLYWCH1, PPP1R37, PURA, SARS1, ATP6V1A, JAK1, SP3, RIPK4, BCAS3, ADAT1, GCLC, EIF4A2, RCSD1, ZCCHC2,
TDRKH, ZNF443, C1QL4, EEF1AKMT1, HINT2, TRA2B, ATP13A3, ARHGEF19, VPS35, MTCH2, H3C15, ACKR3, HOXD3, COPS2, RSPH4A, LTBP3, ACTR10, ATP5F1C, ZHX1-C8orf76, SLC25A5, MON1A, BCCIP, NSL1, MANEAL, TIMM13,
UBE3D, TIMM17A, P4HA1, MSH6, KAZALD1, TMEM74, TIGD4, FAM221A, FAM222A, TMX4, TAAR2, NRROS, PRPF39, IER5, SP4, PDF, CHAT, TASOR, DIAPH2, TMEM185B, RRP7A, TPK1, EDEM2, HNRNPK, IL2RA,
CHSY1, TIPE2, NT5C, SH3BP2, GNG12, KLF7, MLH1, H2AC25, PATL2, TRBJ2-1, FERMT3, GOLGA1, NOP16, CFAP97D2, SPON2, IKZF2, RFXANK, EIF3D, ZNF639, GPR174, MDFIC, MTMR14, DRAXIN, ADAMTS3, ZNF615,
WSB1, NDUFB4, ST8SIA2, TMEM53, ZNF346, NDUFC2, SLC18B1, EIF2B5, ZNF488, LSM8, OSTM1, GK5, ZNF516, SLC25A36, KIF6, SPPL3, ZFHX2, NR2F2, SCN3B, DENND1C, TCTA, MRPL42, RPL30, DDX19B, CCSAP,
FLAD1, SNUPN, SCAF4, ANKRD33, RFX2, FNDC11, ITGAL, ASPDH, ZNF200, CCDC117, UBL7, METTL1, JAKMIP2, MAP3K20, INCA1, METTL14, SPATA13, NAIF1, FBXO33, AMN, ARFGAP1, ZNF692, HDAC4, GNL2, ZNF16,
CFAP96, NIPA2, NFATC4, DMBT1, CEP290, APH1B, ADTRP, CALU, TSLP, LY6E, USP47, NARF, PRR13, DDB1, TOMM22, GMEB2, TOPBP1, DUS3L, PAFAH2, QSOX2, RABGGTB, LEO1, KCTD13, ENKUR, NKX3-2,
MLKL, PREX2, SAP30, ATP5MJ, NPM2, ZEB1, CEP57, TMEM185A, HPF1, SH2D2A, POLE, BFAR, C9orf78, TMEM179B, NEK9, LIMA1, ITSN1, SLAMF8, ARMC12, NPRL2, ADAM17, EIF4G2, ERAP2, EEFSEC, ATXN7,
EPB41L5, RNF181, ZNF628, SRPK2, VPS37B, NIPAL3, PFDN6, KIAA0408, LTB4R2, SURF1, IAH1, PARN, ZNF747, C2orf81, MSH5, STAT2, USP30, RPL7, CCDC12, ACVR2A, SLC9A7, VEGFA, CPEB4, CCDC25, UNC119,
NMI, BSDC1, NMRAL1, NFS1, IDE, ZNF446, KIF3A, ARHGEF2, TRAPPC12, ATP6V0E2, CRYGS, BSCL2, PIGBOS1, GTF2IRD1, CMPK1, SHC4, TLCD5, EPRS1, SH3KBP1, GLIPR1L2, MTHFR, KRABD2, RSPH3, TIAM1, BNIP1,
FOXH1, C8orf82, RSRC2, BRCA2, TTLL11, SYTL1, HEY1, FOXA3, TRIB1, ZNF583, CAPS2, SYNJ2, PCCA, FAM219B, TMSB15A, BCL7A, ESD, CRELD2, GNA13, BBS1, TUT7, DIPK1B, TXNL4A, NPAS2, ODAD3,
MFHAS1, UBE2C, ASMTL, LRRC37B, C21orf58, TPH2, ERMP1, CA11, MFSD12, NINJ1, ZNF655, PPP1R8, NCDN, STARD7, RNF151, LY6G6C, BEND5, RNF166, ATP2B1, ZNF511, TMEM203, ARL16, CTSW, HMGCS1, PLEKHA8,
RNPS1, CDC23, SIKE1, CHID1, CTU2, EGR3, SLC49A4, BRDT, JAML, POP1, PSMB6, PPP2R5B, GCSAM, CLIC4, EXOSC2, KLHL18, FBXL18, TMF1, RABEPK, HOXC13, MYO5A, ADGRA3, FNBP1, DIP2C, IQGAP3,
EHHADH, CNIH3, GON7, SRP54, MAMDC4, MECP2, SYVN1, RNF24, ANKRD28, PAXBP1, FAN1, ARL4A, GPATCH3, SCRN3, EEIG2, PNPLA7, KIAA1958, SCPEP1, PLCB1, TMEM201, CISH, SDHD, GGN, MAST2, PSME3IP1,
METTL23, FBXO41, ACO1, COQ3, NSFL1C, CCDC50, SNAPC3, YWHAH, LIMK2, SIAE, LRRC10B, POLR1H, SLC31A1, KDSR, SMOX, IGDCC4, PET117, BROX, RNF4, INSL6, NCKIPSD, DHX30, GLIS2, ADAMTS19, RPS6KA1,
PABPN1, SCAND1, MRPS17, MPI, RPRML, SP7, TMEM87B, CHD1, TRBJ1-5, NDRG1, MUL1, ZNHIT2, TTC7A, ECT2, GYG1, H2BC5, HPS5, ATP2C1, PIK3C2B, CCT5, FADS3, OIP5, MLXIP, LRRC20, MT-ND4,
GNAL, KHDC4, ZBTB12, NUSAP1, SKAP1, COIL, S100A2, STK38, C19orf81, TNNT2, MAGIX, RASGRP4, SKIDA1, CPXM1, IRGQ, SETD2, HDLBP, TAGAP, LAMA4, JARID2, CFAP53, USP32, PARP12, TRAF1, NADSYN1,
FNDC8, ILRUN, ARHGAP40, SRP72, CA13, BAMBI, FAM161A, POLR2D, SLC66A3, MRPL14, ZC3H12A, FAM13A, MED31, CLDN23, ZNF510, MAP3K7CL, CEACAM21, CERS1, ZNF439, GNS, SIRT1, LATS2, TMEM214, PSMA3, PNMA1,
CHST14, DDX54, MRPL55, ASPHD2, NRGN, CASS4, NECTIN1, TPRA1, SDE2, UTP20, MPDU1, TMEM42, LZTS2, IFT46, CHRNB1, COPS5, FXN, ZBTB7A, PEX3, PPA2, SPNS3, ZNF707, NRP2, MCM5, ILK,
LPGAT1, ZSCAN32, C5orf24, TMEM50B, LRRC45, SF3B1, CHST10, TUBA1C, CCDC191, PDLIM5, SF3B2, KCTD15, RPL22, BLOC1S5-TXNDC5, ATG2A, HECA, PTGES3L, DENND4B, AKT2, FAM171A1, ZNF526, IFT80, MTRES1, PDLIM2, SYS1-DBNDD2,
UBA3, LMLN, R3HDM4, ATP1B1, LHPP, LAMA2, GTSE1, AKTIP, KCTD19, MTCH1, GUF1, ZBTB3, MATN1, BIN3, ZNF232, TRPM8, TLE1, ETV3, NMB, NUP133, RBPJ, LMBRD1, FAM120C, SFXN3, SPAG7,
CFAP210, TRPM2, CFAP99, PARP10, PPP4R1, ZNF236, BRPF1, PAXIP1, RPLP1, AOPEP, ZCWPW1, TMEM115, SDK1, TROAP, C21orf91, BRF1, PREPL, RAPGEF2, WDR59, PDS5A, SPATC1L, PECR, MN1, IGSF9, MOCS3,
SEPTIN9, ZNF20, QPCT, ZNF616, PEX11B, EMP3, CDH15, CCT4, MYEOV, SLC7A1, COMMD2, POMT1, RSRP1, H1-0, PDCD4, QPRT, UBXN11, CD7, DGLUCY, MACROH2A1, MRPL51, CCDC167, PFAS, AKT1, ZNF251,
EMILIN2, TSNAX, PSMD5, RIPOR2, C7orf25, TMEM243, TRIP11, LSM14B, DNAJC25, SERP1, ABTB2, SIRAL2, USP34, SOD1, PRR29, TMEM68, G3BP2, BIN2, SRRM3, EP400P1, CST3, YBEY, CTSB, NMD3, CIB1,
PRXL2A, UST, THBS1, DENND4C, SP140L, NDUFB8, CHRNE, IL4I1, SERPINB8, STARD4, FLI1, P2RX6, DDX51, MOK, CHCT1, CDCA4, IWS1, ENTPD4, ALG1, HCCS, PAPOLG, GNL3L, DMAC2L, ROBO1, CEP20,
BLOC1S6, SH3BP5L, VPS8, CUTA, NLRX1, NFYB, PES1, PCGF6, ADAMTS10, SLC45A4, GRID2IP, SLC7A7, MAEL, MTPN, GID4, LRCH4, ARV1, BANF1, ZSCAN25, CDK11B, ATAD2B, PIGZ, TRIB3, RIF1, TRAPPC2,
PRRC2A, MIMS1, RAB3IL1, OR10X1, NIPA1, INTS4, ARID5B, GMPS, LAMTOR2, RNF13, SLC12A5, RAD17, COQ2, ZNF703, CSKMT, DGAT1, NACA, ING2, DNAJA3, MYNN, GEMIN2, C14orf93, S100A11, SIK2, PEX10,
ZC3H7B, FAM241B, PRDX1, HSPB1, STEAP1B, ARHGAP1, TMEM183A, SRR, FAM216A, DAO, ADPGK, NFKBIB, RPL7L1, TSKU, NUDCD1, EIF4B, C1GALT1, YIF1A, CHAC2, DUT, ANKS1B, FAM50A, NUP153, THOC6, CFAP20,
NLRC5, ARB2A, SMIM20, ATP5IF1, NDUFB6, AGRN, FLT1, IQCB1, TMEFF1, PABPC1, DCAKD, ERICH1, IDH2, GABRA6, CISD2, RBMS1, TENT2, MGAT1, IFRD1, ARMH1, CLOCK, AIDA, RNF121, ZSCAN23, FAM167A,
ANTXRL, CTPS1, KIF1C, SNRPF, MBD6, PUM2, TRAV17, TRMT1L, POM121L2, HMG20B, ACAP3, DUSP6, HLA-C, TIRAP, POLDIP3, FBXL12, CTNNA2, RBM43, FARSA, TENT4A, STIM2, FDFT1, MAPK3, BIK, CAPN10,
EMC3, EWSR1, NEK3, PNMA2, SORBS3, LRP4, ZNF766, FJX1, STAM, RADX, ANO10, ACSF2, ECI1, RSF1, PEDS1, SNRPC, BRD3, SUMO3, ZNF527, C22orf46P, CIB2, APBB1IP, APEH, IRF1, MTHFD2L,
HDAC11, EXTL2, PNPT1, CNOT2, CCDC85A, SNAP29, SEMA3B, EFCAB6, RAB27A, PDSS1, STX18, GMPR2, EDN1, PTPN1, RBM18, NUBP1, FXYD3, PABIR2, ABLIM1, ELOVL4, ULK2, ARHGEF26, CFAP119, SLC60A1, CCDC150,
SLF2, PDE5A, GTF2F2, H2AC11, RPS17, TIGD1, TIMM23B, CCDC97, PGRMC2, SLC71A1, TEAD1, UHMK1, ZNF391, ACIN1, PARP4, MAP3K8, USP10, PLAA, TMA7, NPHS1, DHX35, RFX1, FMNL3, GLMP, ZSCAN30,
MAGOHB, FAHD1, ATXN10, PSEN1, INTS10, RTF1, NDFIP2, CENPT, SLC38A10, MARK2, RNF126, XPO1, COPRS, HUS1, IDI1, GLT8D1, FAM193B, OPTN, NAE1, RUBCN, PARP2, ITPR1, PIGU, NUP205, VASH2,
MRM2, GPNMB, H2BC3, GGPS1, RSL24D1, CTDP1, CPS1, CACHD1, CANX, EPAS1, NXF1, FLVCR1, RAD52, CHCHD10, TYR, RBP5, FKBP3, KMT5A, TTLL4, PDZD9, ANKRD23, BICRAL, ACBD4, HSPD1, PACRG,
ZNF587B, NDUFA7, TPD52L2, NDUFAF6, NSMCE3, KLHL6, FPGS, CDK6, DDX1, CHMP5, PLCG2, AFMID, MAPK6, NDUFB3, LCP1, ZNF451, TKT, KMT2B, ZNF414, ABCF3, TSC2, MIR9-1HG, KIFBP, TMEM182, PAN2,
UBAP1L, C1RL, GRWD1, CDIN1, MTX1, ARC, PSPC1, IL9R, RIMS3, TRIM47, EEF1E1-BLOC1S5, GIGYF2, TM7SF3, MED10, SIRPA, NEO1, GTF2E2, INTS7, MORF4L2, NR4A2, EEF1B2, VMA22, HMGN1, EARS2, KNTC1,
LUC7L2, RBM23, KIF16B, CCNT2, RAB21, SEC31A, CLCC1, ADAR, BOLA1, TSEN34, THSD8, ZNF70, WDR7, TTC27, UCK2, CDC25A, CEP85, ANKRD42, NSUN2, CBL, CETN3, ZMYM3, JMJD7, BOLA3, ZBTB7B,
ZNF333, SOAT2, RGS2, UCN2, LFNG, CASP6, TP53BP2, MALSU1, KLHDC2, AGO1, PCNT, ALX1, EGR4, ZNF367, NIBAN3, USF1, COG6, ZNF674, TYW5, TBK1, DNAJB5, ANKRD7, CTBP1, CHCHD5, ATP1B3,
RNF8, SLC43A2, SORL1, LSM1, GARNL3, EPC2, THAP3, MCRIP1, POLR3E, VPS41, DNAJB9, BTN3A3, KIAA0513, RND3, LYPLA2, CRAT, KCNC4, PPTC7, SNX15, PAIP1, KLHL29, TM9SF2, ZDHHC15, CCDC9B, SAMTOR,
GFI1B, WRNIP1, TMEM41B, EIF2S1, ARMH4, C15orf62, UBE3A, HPX, PTS, GON4L, COA1, DEAF1, ZNF568, NUFIP1, CYP46A1, SOCS5, FOLR3, DENR, MCCC2, RAE1, FARS2, HMMR, DENND3, GPATCH4, RNF25,
ABHD14A, QDPR, ADSL, PDIA4, FMNL1, AMFR, CD1E, PYROXD1, LINS1, GNPAT, LAMB1, LANCL2, PGM3, ATRX, TRAPPC3, ERICH6, XIAP, TMEM245, TFEB, PRKRIP1, ARIH2, DDX23, KIF4A, PPP4R2, ENDOG,
SUGP2, SLC10A7, MERTK, RUSC1, TRIP6, CHTF8, ADCY10, PCYOX1, SORT1, CDIPT, BAZ1B, TMPRSS13, BUD13, WDHD1, ASB3, ALAD, HYKK, SULT1A1, OTX1, TRPC4AP, GTF2B, VWA5A, HIGD2A, PRR5-ARHGAP8, SERPINH1,
KIF21B, TMC8, PALM, ATP6V1G1, ACOX1, GLYCTK, DDX56, ELOF1, TBC1D1, RPS19, TINF2, PKD2, IRF9, RPL32, PRKCD, TRPC1, RANBP3, RNF169, L3HYPDH, RBM15, DDX4, DNAJC17, RPS21, DPY19L4, SAR1B,
GNB5, NIFK, ZZEF1, CLUL1, SLA2, BET1L, ZNF23, TBX21, COX6C, FAM234B, MAFA, MRPL52, ZNF514, HIVEP1, CTU1, NDRG3, KDM2B, PAG1, PPIH, LANCL1, REXO1, TPRG1L, TP53BP1, GLIPR1L1, THUMPD2,
TAF5, HSD17B11, DNAJB11, UMODL1, OLFM2, DPY19L3, SMYD2, RPGRIP1L, ZNF318, TRIM52, MYO7B, GPR155, TGS1, RNFT2, TRBV27, SPRYD4, MED22, BTN3A1, FAAP24, POMGNT1, TUBA4A, MRPL35, BLVRA, EI24, AGPS,
AP4S1, CSRP2, C11orf91, LTBP2, RPS26, NEMP2, HVCN1, RFWD3, KREMEN1, JMY, PSPH, CHFR, PHF23, EEF1A1, FBXO40, HROB, PRC1, KANSL1, SDHAF4, ESYT3, CAMKK2, ALG3, ZNF706, CFAP418, REEP5,
TUBB4A, HACD2, NANS, PPIG, C8G, ZNF71, DBR1, FLII, TRIM65, ANP32E, CLNS1A, HYCC2, IFIT5, LRRC46, ZC3H10, SCAP, CAGE1, IP6K2, TAP1, IFT25, PAAT, MAPK8IP2, ITGAV, CD96, TBCB,
SFMBT2, HIBADH, SENP1, MAEA, EMC8, LETMD1, BLOC1S4, CDC42SE2, PRIM2, GRB10, CDR2, HSP90B1, AFF4, GIPC2, TACO1, TMEM141, PIM1, MIB1, CORO1B, IPO4, BPNT2, ABCD4, TOMM20, SENP5, GSC,
SNAP23, IGLV3-19, TUBA4B, GGCX, ARHGAP15, CASK, KLHDC10, HDAC1, PENK, CNOT9, TK2, NOVA1, MRPS33, OLA1, SH3RF3, BAG5, XPNPEP2, GDPD1, YPEL1, H2BC15, ENO3, KRABD5, BSG, CDKN2D, FERRY3,
ZNF81, WDR25, ZDHHC16, GNG5, MLANA, GDAP1, INO80D, ETAA1, ZNF805, ARFRP1, TOX2, HRAS, MFAP1, CBFB, PIK3CA, C8orf33, ZFPL1, RABL6, CCNB2, RPP25L, ARID4B, ADM2, SLC35A1, CDK5R2, SMC1A,
FAHD2A, NRL, ALDH5A1, NAGK, GRB14, ZMIZ2, ZMYM5, ARMC1, RCBTB2, GPN2, FZR1, CSNK1G3, C14orf39, PRDM1, MRPL38, ANXA1, COL19A1, SLC17A5, SNX4, UNC13A, RIC8B, ING1, DUSP1, NFIL3, TECPR2,
ZNF362, EID2B, MTRNR2L8, SLC27A5, FAM156A, ALOX12B, RBM38, UBC, ZNF862, ABRAXAS2, SRM, ARL2BP, MFN2, TRPT1, ZFP82, TRIM37, PIM3, GABPB2, LSG1, ANKRD13C-DT, HEATR3, DNAJC13, MARCHF2, MZF1, CABP1,
DBP, XRCC4, KATNAL1, ITGA1, ALKBH2, KLF3, MAPK12, APOBEC3C, EFCAB14, CEP55, GYS1, AGO4, NDUFS7, CXorf38, NDUFV1, LDHB, COCH, RTRAF, RNF214, RCC2, CASP10, SPIRE1, SSR1, OVCA2, ZNF608,
ZNF419, PACS2, VAV3, ICE2, SLC71A2, ITGA5, MAGEH1, MIS18A, BARHL1, SMAD7, CDKN1C, PTDSS2, ZNF317, PTCD1, EMP1, CMAS, UBALD1, LAMP1, USP13, BCL7C, INPP5F, LCOR, THBS3, RALY, ACTN3,
EHMT1, MAPKAPK5, NAV3, CRCP, EIF1AY, ADA, DDHD2, CNPPD1, SLC17A6, RPS20, PPM1K, ZNF331, PLCXD2, PPM1M, CYP26B1, HESX1, VCF2, SLFN5, CNOT7, DDX60L, RSBN1L, STARD3, FLT4, IFIT3, RAB11FIP4,
VPS4B, ENKD1, HTR2B, RAP2B, IQCC, SUPT20H, ARIH1, SMARCA5, DOCK7, SDHAF3, RPS6KA5, ZNF529, FAM187A, JUND, NOP10, SMO, STXBP4, SPRY4, KCTD12, TNKS2, NPPB, ZNF688, CENPM, TSEN2, DHTKD1,
PANO1, NPHP4, C17orf58, PAPOLA, ZBTB42, SSBP3, PPARD, HSPA9, CT62, ESCO2, TRIAP1, LAMTOR3, BSND, PPP1CA, CACNB3, RPS4X, TCTN3, WSCD1, CPNE1, BRCA1, DNAJC2, PMVK, ZNF79, BTBD10, CASZ1,
CARS1, MYH10, AZI2, ARL8A, ZNF207, DCAF15, TJP3, CCDC32, CPVL, SLC66A2, RASL11B, NOG, HNRNPH2, GFOD2, AP1G2, PHF21A, SCAMP1, CCDC87, NAT10, STUB1, TYRO3, ZNF764, UNC119B, LYRM1, CAPN7,
ATOSB, WIPF2, PMS2, DNAJC9, AMIGO1, AGPAT4, DHX36, CALB2, KDM1A, PWP1, XRCC6, SHLD1, ERMAP, MRE11, STYK1, NFYC, GET4, COX5B, RAPGEF5, RBAK, CEP350, CRACD, CABIN1, RPEL1, TZMP1,
RAB11B, ZNF550, GTF2I, SYMPK, MAP2K5, SUMF2, DENND5B, ZNF559, RCE1, MRNIP, TRAPPC3L, CNOT1, ZNF584, RAB2A, KDM5D, BAZ2A, DENND4A, SMURF2, MTF2, SCAI, ZNF790, CHD6, MEMO1, RNF187, ALKBH5,
ZNF776, CCDC74A, PIGL, BLZF1, UBE2V2, ACTR1A, LRRC58, DOCK4, CD79A, XPR1, ANAPC7, TRIM14, OSBPL9, TGFB3, EPSTI1, ZNF552, SLC25A51, TRMT2B, CSRNP2, ZNF710, CHD7, ING4, BEX4, LYRM2, FZD8,
DLEU1, HAVCR2, STX16, TXN, MAPK9, SEMA4C, MRPS9, CNDP2, ARHGEF3, EED, EMD, CFAP20DC, CCDC88B, USP11, GINS4, WASF3, DYRK1B, RAB38, RBBP6, SS18, ATMIN, LUZP1, PPAN, IMMP2L, ZNF554,
FUCA1, BCL2L13, ZNF254, PRKCH, NOCT, MED27, SAXO1, ARSA, PRDX3, PAOX, GRHL3, HARBI1, GTF2H4, FEN1, MARCKS, RLF, SOWAHA, EAPP, SLMAP, SSNA1, GANAB, F8, COG8, AP4B1, SF3A2,
ABHD17A, RHOA, CDON, EFHB, ANKRD36, CNOT6L, ZNF808, LRFN2, GFM2, UFL1, MCOLN1, LMF2, MRGPRX4, ELN, PPP3CB, OAZ3, ERCC6L, ZGPAT, STK17A, ZNF195, TSTD1, ANKRD46, ARRB1, CD226, TRIM26,
SVOP, CD80, PELO, PFKFB3, STOML1, LEMD3, LIN9, UBE2N, TIPE1, ZNF436, GOLGB1, IPO13, CIC, TRAPPC6A, MARS2, PPP2R5A, TMEM156, CXorf65, MRPL37, RUNDC3A, RNASE6, PARP6, HMGB3, CMSS1, RPL27,
KLHL8, IL27RA, CCDC171, ASXL2, KPNA4, PDE7A, CDKAL1, USHBP1, ACTA2, COX7C, SIDT1, YES1, NAA50, THAP7, GTF3A, POLR1F, ATN1, MYO1A, MSANTD4, GRN, MCPH1, BNC2, ZNF274, RPA1, TRUB2,
TEX22, SHANK1, ZNF3, GMIP, SDCBP, MLST8, TMEM223, SEC16A, METTL21A, VCPKMT, SNX30, HSDL1, HDAC9, DONSON, VOPP1, EPN2, DDX55, IQCH, AMN1, FRYL, FH, CHGB, CFAP263, GSTM4, LRFN4,
PPM1A, SCNN1G, SF3B4, CENPA, TRAPPC4, MOB1B, ZNF350, NUDT16, TBCE, IMPACT, EIF3I, ZNF763, THSD4, NUDT18, NSD3, MBNL1, SNX9, MRPL27, FHIT, JAK3, D2HGDH, ZNF570, TIMM22, NKAPD1, LRRC42,
SKIC2, ZFYVE21, UTP18, CMTR2, PHF11, ANKRD18A, JMJD6, RNF2, WDR90, EXD1, MIEF2, ASCL4, MYSM1, SNRPB, NR4A3, ATIC, MAST1, CD300LG, LRRC24, WIPI2, TBL1XR1, MAP1S, MAP2K2, RAB3B, KIF13A,
CDC73, HDDC2, FPGT, ZFP36L2, NUF2, SEZ6, DPM1, DBF4B, CDK9, GARRE1, PDIA6, CENPI, CDK12, ZFAND5, ITGA2, LZTR1, NCK1, ABCB9, NRBP2, TNIP2, SDAD1, MAN2A1, CCDC93, LOXL3, WDFY3,
LIG4, PPIL4, GBA1, TMEM161A, TTLL1, RWDD2B, HNRNPR, GLUL, SLC25A24, GAPVD1, ZNF771, ZNF267, NKAP, PRRT4, ZNF571, IFT54, VPS39, BCAP29, GCSH, TOMM40, ASCC1, SLC4A1AP, ASCC2, NHP2, ZNF385A,
ZKSCAN1, MED6, FKTN, RPS6KC1, RNF144B, NEK10, MIGA2, CPLANE2, RYBP, STK33, PARS2, TK1, MAP3K5, MYL6, RALGPS2, HNRNPU, GUK1, ROBO3, DPY30, MTAP, XRCC3, CSTPP1, PIGN, ZC3H14, AMACR,
ABCB7, GRPEL2, UBTF, PHYKPL, PLEKHM3, PSMD1, TUBE1, ETFA, TXNDC17, RALGAPA2, SLC19A2, DCUN1D4, ZNF302, OXLD1, KLHDC9, ZNF12, FOXJ2, ERCC1, SPOCD1, PRR5, MPRIP, ITIH3, RPAP2, TEX38, CCDC174,
NPEPPS, CXCR6, HSPA2, CCNB1, PDCD10, BAZ2B, UBE2J2, OTOP2, LGI4, TTC16, P3H4, FAM185A, RNF10, TRIM7, LAMTOR4, THAP2, LHFPL2, TRIM24, OCC1, ADD3, CUEDC2, KDR, RANBP17, BICRA, HNRNPA2B1,
SLITRK6, NUDT2, FBXO3, SUN1, NCOR1, VPS37C, CDK5RAP3, SLC35A2, KDM6A, SFXN5, RAB10, RMI1, TBPL1, CAPG, YOD1, MRM3, TMEM14A, LIMD2, XRN2, EXT1, RWDD3, AHDC1
